Disease: chromosome 9p deletion syndrome
Species: Mus musculus
Database: Alliance of Genome Resources disease annotations
Description: A chromosomal deletion syndrome characterized by trigonocephaly, flattened occiput midface hypoplasia, long philtrum, prominent forehead, broad flat nasal bridge, anteverted nares, malformed external ears, hypertelorism, hypertonia, delayed psychomotor development and that has material basis in a contiguous gene deletion on the short arm of chromosome 9.
Identifier: DOID:0060732
Synonyms: 9p syndrome; Alfi syndrome; chromosome 9, monosomy 9p; Monosomy 9p; monosomy 9p syndrome
Parent terms: is a chromosomal deletion syndrome
Evidence codes: TAS traceable author statement

Associated genes (1):
- Frem1 (Fras1 related extracellular matrix protein 1): implicated, TAS (Frem1<bat>) PMID:21931569
